# multimeric ribonuclease P complex

Organism: Caenorhabditis elegans
Source: Gene Ontology annotations
Aspect: cellular component
Evidence codes: IEA electronic annotation

A ribonuclease P complex that generally contains a single RNA molecule and several protein molecules. Examples of this complex are found in Archaeal species.

Genes annotated directly (1):
- Y62E10A.24 (Ribonuclease P protein subunit p20): part of, IEA

Further genes annotated to more specific terms (4):
- Y37E11B.6 (Zf-AD domain-containing protein)
- H35B03.2 (Ribonuclease P protein subunit p30)
- popl-5 (Ribonuclease P/MRP protein subunit POP5)
- popl-1 (Ribonucleases P/MRP protein subunit popl-1)

Identifier: GO:0030681
Synonyms: multimeric RNase P complex
Parent terms: is a ribonuclease P complex
Child terms with annotated genes: nucleolar ribonuclease P complex (5)
